ERAP2 (Homo sapiens): relations recorded in curated interaction databases

ERAP2 interacts with AKAP1 (BioGRID) [PMID 34079125]; CALR3 (BioGRID) [PMID 34079125]; CTBP2 (BioGRID) [PMID 30585266]; DNAJB11 (BioGRID) [PMID 33957083]; DNAJC10 (BioGRID) [PMID 33957083]; DNAJC3 (BioGRID) [PMID 33957083]; DNAJC30 (BioGRID) [PMID 33957083]; ERAP1 (BIND) [PMID 15908954]; FBXO2 (BioGRID) [PMID 33961781]; FBXO6 (BioGRID) [PMID 32409323]; HSPA5 (BioGRID) [PMID 33957083]; LRRC59 (BioGRID) [PMID 34079125]; MTCH2 (BioGRID) [PMID 27684187]; PDIA4 (BioGRID) [PMID 34079125]; PLEKHA4 (BioGRID) [PMID 31091453]; RIGI (BioGRID) [PMID 32513696]; RPL27 (IntAct/BioGRID) [PMID 30021884]; SEC61B (BioGRID) [PMID 34079125]; SYNE3 (BioGRID) [PMID 34079125]; TCTN1 (IntAct/BioGRID) [PMID 26638075]; VAPA (BioGRID) [PMID 34079125].
ERAP2 is in a complex with ERAP1 (CORUM) [PMID 15908954].